Organism: Homo sapiens
Source: Harmonizome dataset GeneRIF Biological Term Annotations
Set type: biological term
Association: gene-biological term associations from literature-supported statements describing functions of genes
Measurement: association by literature curation

Genes (345):
AATF, ABCG2, ADH1C, AGER, AGFG1, AHCY, AICDA, AKR1B1, AKR1B10, AKR1C2, AKR1C3, ALDH7A1, AMFR, ANXA2, APOA5, APOBEC3G, APOE, APOH, AR, ARL2, ASPSCR1, ATAD2, ATF7IP, ATP13A2, ATXN7L3,
BCKDHB, BCL2, BIRC5, BMPR2, BRD4, BRD7, BRF1, BRF2, BST2, C3, C4B, C4BPA, C5AR1, CASR, CAV1, CBS, CBX5, CCAR2, CCDC8, CCND3, CCNE1, CCNT1, CD44, CD46, CD55,
CD63, CD79B, CDC45, CDK2, CDKN1A, CEACAM1, CFH, CFI, CFLAR, CHEK1, CHRM1, CIDEB, CITED1, CKS1B, CLEC4M, CNOT2, CNOT9, CR2, CRABP2, CSNK1A1, CSNK2A1, CSNK2B, CST3, CTBP2, CTNNB1,
CTNND1, CUTC, DAO, DDX1, DDX17, DDX5, DEFB4A, DERL1, DHFR, DMP1, DNAJB11, DR1, DUOX2, EDF1, EGLN1, ELAVL4, ENY2, EP300, EPO, ERCC6, ESR1, ESR2, ESRRA, EYA2, F10,
F2, F3, F5, F7, F8, F9, FGF21, FHL2, FLG, FXYD2, GAL3ST2, GALE, GAN, GATA1, GBP1, GC, HABP2, HADH, HBG1, HBG2, HDAC3, HDAC5, HDAC6, HDGFL2, HIF1A,
HMBS, HNF1B, HNRNPF, HNRNPK, HOXA10, HOXA7, HOXA9, HOXB3, HOXB4, HSD11B1, HSD11B2, HSPA5, IFNGR2, IKBKB, IL17A, IL2, ING2, IREB2, ITGAM, ITGB2, ITIH2, ITPR1, JUN, KAT2B, KAT5,
KDR, KMT2A, KMT5A, KPNA4, LAMTOR5, LCMT1, LCOR, LDB2, LDLR, LEP, LMO4, LPXN, LSM4, MAOB, MAT2B, MCOLN1, MDM2, MED15, MEF2A, MEF2C, MEIS1, MEN1, MEOX1, MMACHC, MMP1,
MMP2, MOCOS, MOCS1, MOCS2, MOCS3, MPHOSPH6, MRTFA, MS4A2, MTA3, MTARC1, MTARC2, MTR, MXD1, MYC, MYCN, MYOCD, MZF1, NAF1, NAMPT, NCOA2, NCOR2, NFKB1, NFKBIZ, NFS1, NHERF2,
NOS3, NPLOC4, NQO2, NR3C1, NR5A1, NR5A2, NRP1, NUP98, NXF1, OLIG1, PAGR1, PAH, PAK1, PANK2, PARP1, PAWR, PAX8, PBX1, PBX3, PCBD1, PCBP2, PDIA3, PFN1, PHF1, PIM1,
PIR, PLAGL2, PLAUR, PLIN3, PNMT, PON2, POU2AF1, POU2F2, PPARG, PPIA, PRDM2, PRIMPOL, PRKG1, PRMT5, PROC, PROS1, PROZ, PRPF8, PRSS8, PSIP1, PSME3, PTGES, PTGS2, PTS, RACK1,
RANGRF, RARA, RBM15B, RN7SL1, RNF115, RNF126, RP2, RPA1, RUVBL1, RXRA, RYBP, S100A8, S100A9, SCAI, SCARB1, SCN5A, SELENOS, SELP, SERPINA1, SERPIND1, SERPINE1, SIRT1, SIRT7, SIX1, SKP2,
SLC22A5, SMAD1, SMARCD1, SNCA, SNRNP200, SOD1, SOX11, SP110, SPP1, SPTA1, SRFBP1, ST14, STAT3, STAU1, STK24, STRADB, SUB1, SULT1B1, SULT1C2, SUPV3L1, SURF1, TAF3, TBCD, TCN2, TEAD1,
TFAP2A, TFPI, TGFB1, TH, THBD, THRA, TIMP2, TLE1, TMPRSS2, TNFAIP6, TOP1, TP53, TPH1, TRAF2, TRIM25, TRIM5, TRIM68, TRRAP, TST, TTC5, UBE2I, UBXN6, UFD1, UGT1A1, UNC119,
UPF1, USP10, USP22, UXT, VCP, VEGFA, VGLL2, VGLL4, VPS4A, VTA1, VWF, WDR77, WRAP53, WRN, XIAP, YAF2, ZBTB33, ZFP36, ZFPM1, ZNF638

Gene list: cofactor
